microRNA set: UGGGUGC
Species: Mus musculus
Database: miEAA, miRBase Seed family mature

microRNAs (1):
mmu-miR-7014-5p
